Organism: Saccharomyces cerevisiae S288C
Source: Gene Ontology annotations
Aspect: biological process
Evidence codes: IMP mutant phenotype

Genes annotated directly (2):
- MRE11 (MRX complex nuclease subunit): involved in, IMP PMID:23254329
- SAE2 (ssDNA endodeoxyribonuclease SAE2): involved in, IMP PMID:23254329

GO term: DNA double-strand break processing involved in repair via synthesis-dependent strand annealing
The 5' to 3' exonucleolytic resection of the DNA at the site of the break to form a 3' single-strand DNA overhang that results in the repair of a double strand break via synthesis-dependent strand annealing.
Identifier: GO:0010791
Parent terms: is a DNA double-strand break processing; part of double-strand break repair via synthesis-dependent strand annealing
